# EMX2

Organism: Homo sapiens
Source: miEAA, TransmiR Transcription factors precursor

microRNAs (4):
hsa-mir-181a-1, hsa-mir-181a-2, hsa-mir-181b-1, hsa-mir-181b-2
